# regulation of dendrite morphogenesis

Organism: Homo sapiens
Source: Gene Ontology annotations
Aspect: biological process
Evidence codes: IBA biological aspect of ancestor; IDA direct assay; IEA electronic annotation; IMP mutant phenotype; ISS sequence or structural similarity

Any process that modulates the frequency, rate or extent of dendrite morphogenesis.

Genes annotated directly (8):
- ADGRB3 (adhesion G protein-coupled receptor B3): involved in, ISS; IEA
- KNDC1 (kinase non-catalytic C-lobe domain containing 1): involved in, ISS; IBA
- NEDD4 (NEDD4 E3 ubiquitin protein ligase): involved in, ISS; IBA; IEA
- RAP2A (RAP2A, member of RAS oncogene family): involved in, IDA PMID:20159449
- SARM1 (sterile alpha and TIR motif containing 1): involved in, ISS; IEA
- SDC2 (syndecan 2): involved in, ISS; IEA
- SEMA4D (semaphorin 4D): involved in, IMP PMID:19788569
- TNIK (TRAF2 and NCK interacting kinase): involved in, IDA PMID:20159449

Genes annotated directly: involved in, ISS (4):
CHRNA3, NSMF, CHRNB2, GSK3B

Genes annotated directly: involved in, IBA (6):
- EFHC2 (EF-hand domain containing 2)
- HECW1 (HECT, C2 and WW domain containing E3 ubiquitin protein ligase 1)
- HECW2 (HECT, C2 and WW domain containing E3 ubiquitin protein ligase 2)
- KCTD12 (potassium channel tetramerization domain containing 12)
- LZTS1 (leucine zipper tumor suppressor 1)
- NEDD4L (NEDD4 like E3 ubiquitin protein ligase)

Further genes annotated to more specific terms (38):
ANAPC2 ANKRD27 BAIAP2 CAMK2B CAPRIN1 CAPRIN2 CDKL3 CDKL5 CUL7 CUX1 CUX2 DBN1 DHX36 DPYSL5 EEF2K EPHA4 EPHB2 FBXW8 FZD4 GORASP1 GPRASP3 IL1RAPL1 LRP8 MAPRE3 NUMBL
OBSL1 PAFAH1B1 PARP6 PTPRD RAB21 RAPGEF2 RELN SLC30A1 SS18L1 STAU2 TBC1D24 TRPC5 YWHAH

Identifier: GO:0048814
Parent terms: is a regulation of anatomical structure morphogenesis; is a regulation of dendrite development
Regulates: regulates dendrite morphogenesis
Child terms with annotated genes: negative regulation of dendrite morphogenesis (5); positive regulation of dendrite morphogenesis (33)
